# intramanchette transport

Organism: Macaca mulatta
Source: Gene Ontology annotations
Aspect: biological process
Evidence codes: IEA electronic annotation

The movement of vesicles and protein complexes carried out by molecular motors, kinesins and dynein, along the microtubule tracks within the manchette and by myosin along actin filaments.

Genes annotated directly (1):
- SPAG17 (sperm associated antigen 17): involved in, IEA

Identifier: GO:1990953
Parent terms: is a protein-containing complex localization; is a protein transport along microtubule; part of spermatid development
